FBP2 (Homo sapiens): relations recorded in curated interaction databases

FBP2 interacts with ABTB2 (BioGRID) [PMID 33961781]; AURKA (IntAct/BioGRID) [PMID 24412244]; AXIN2 (IntAct/BioGRID) [PMID 24412244]; BMPR1A (IntAct/BioGRID) [PMID 24412244]; BUB1 (IntAct/BioGRID) [PMID 24412244]; CHD3 (IntAct/BioGRID/HPRD) [PMID 16169070]; CTNNA1 (IntAct/BioGRID) [PMID 24412244]; CUL4A (BioGRID) [PMID 32235678]; DLC1 (IntAct/BioGRID) [PMID 24412244]; FBP1 (IntAct/BioGRID) [PMID 25416956, 25910212, 26186194, 28514442, 31515488, 32041737 and 3 more]; FBXW7 (IntAct/BioGRID) [PMID 24412244]; H1-4 (BioGRID) [PMID 33961781]; HSPB1 (IntAct) [PMID 32814053]; KIF1B (IntAct) [PMID 32814053]; MAP2K4 (IntAct/BioGRID) [PMID 24412244]; MLH3 (IntAct/BioGRID) [PMID 24412244]; MLXIPL (BioGRID) [PMID 34461288]; MSH2 (IntAct/BioGRID) [PMID 24412244]; NRAS (IntAct/BioGRID) [PMID 24412244]; PDGFRL (IntAct/BioGRID) [PMID 24412244]; PIK3CA (IntAct/BioGRID) [PMID 24412244]; PRKN (IntAct) [PMID 32814053]; PRPS1 (IntAct) [PMID 32814053]; RB1 (IntAct/BioGRID) [PMID 24412244]; SMAD2 (IntAct/BioGRID) [PMID 24412244].
FBP2 interacts with SMAD4 (IntAct/BioGRID) [PMID 24412244]; SRC (IntAct/BioGRID) [PMID 24412244]; STK11 (IntAct/BioGRID) [PMID 24412244].